Set: TG(24:1(15Z)/20:3n6/22:5(4Z,7Z,10Z,13Z,16Z))
Species: Homo sapiens
Database: Harmonizome dataset HMDB Metabolites of Enzymes
Link: http://www.hmdb.ca/metabolites/HMDB52213
Set type: metabolite
Association: protein-metabolite associations by manual literature curation
Measurement: association by literature curation

Genes (34):
- APOA1 (apolipoprotein A1)
- APOA4 (apolipoprotein A4)
- APOA5 (apolipoprotein A5)
- APOB (apolipoprotein B)
- APOC3 (apolipoprotein C3)
- APOE (apolipoprotein E)
- CD36 (CD36 molecule (CD36 blood group))
- CEL (carboxyl ester lipase)
- CES1 (carboxylesterase 1)
- CETP (cholesteryl ester transfer protein)
- CPT1A (carnitine palmitoyltransferase 1A)
- CPT1B (carnitine palmitoyltransferase 1B)
- CPT2 (carnitine palmitoyltransferase 2)
- DGAT1 (diacylglycerol O-acyltransferase 1)
- DGAT2 (diacylglycerol O-acyltransferase 2)
- LIPA (lipase A, lysosomal acid type)
- LIPC (lipase C, hepatic type)
- LIPE (lipase E, hormone sensitive type)
- LIPF (lipase F, gastric type)
- LIPG (lipase G, endothelial type)
- LPL (lipoprotein lipase)
- MGLL (monoglyceride lipase)
- MOGAT1 (monoacylglycerol O-acyltransferase 1)
- MOGAT2 (monoacylglycerol O-acyltransferase 2)
- MOGAT3 (monoacylglycerol O-acyltransferase 3)
- MTTP (microsomal triglyceride transfer protein)
- P4HB (prolyl 4-hydroxylase subunit beta)
- PLB1 (phospholipase B1)
- PNLIP (pancreatic lipase)
- PNLIPRP1 (pancreatic lipase related protein 1)
- PNLIPRP2 (pancreatic lipase related protein 2 (gene/pseudogene))
- PNPLA3 (patatin like domain 3, 1-acylglycerol-3-phosphate O-acyltransferase)
- PNPLA4 (patatin like domain 4, phospholipase and triacylglycerol lipase)
- SLC27A1 (solute carrier family 27 member 1)
